# increased fat cell size

Organism: Mus musculus
Source: Mouse Genome Informatics, Mammalian Phenotype annotations of single-gene genotypes

increased size of fat-storing cells found mostly in the abdominal cavity and subcutaneous tissue of mammals

Genes whose perturbation gives this phenotype (45):
- Ad (adult obesity and diabetes): Ad/Ad PMID:420754; Ad/Ad<+> PMID:420754
- Agtrap (angiotensin II, type I receptor-associated protein): Agtrap<tm1Tamk>/Agtrap<tm1Tamk> PMID:23902639
- Alkbh7 (alkB homolog 7): Alkbh7<tm1.1Klng>/Alkbh7<tm1.1Klng> PMID:23572141
- Alms1 (ALMS1, centrosome and basal body associated): Alms1<L2131X>/Alms1<L2131X> PMID:17206865
- Ank2 (ankyrin 2, brain): Ank2<tm2.1Bnt>/Ank2<tm2.1Bnt> PMID:26168218; Ank2<tm3.1Bnt>/Ank2<tm3.1Bnt> PMID:26168218
- Ankrd26 (ankyrin repeat domain 26): Ankrd26<Gt(XK525)Byg>/Ankrd26<Gt(XK525)Byg> PMID:18162531
- Aqp7 (aquaporin 7): Aqp7<tm1Ask>/Aqp7<tm1Ask> PMID:15746100
- Bbs12 (Bardet-Biedl syndrome 12): Bbs12<tm1.1Vmar>/Bbs12<tm1.1Vmar> PMID:22958920
- Bbs2 (Bardet-Biedl syndrome 2): Bbs2<tm1.1Huss>/Bbs2<tm1.1Huss> PMID:32620959
- Brd2 (bromodomain containing 2): Brd2<Gt(RRT234)Byg>/Brd2<+> PMID:19883376
- Cideb (cell death-inducing DNA fragmentation factor, alpha subunit-like effector B): Cideb<tm1Pli>/Cideb<tm1Pli> PMID:17646209
- Clock (clock circadian regulator): Clock<m1Jt>/Clock<m1Jt> PMID:15845877
- Csf2 (colony stimulating factor 2 (granulocyte-macrophage)): Csf2<tm1Mlg>/Csf2<tm1Mlg> PMID:18765677
- Ctf1 (cardiotrophin 1): Ctf1<tm1Msd>/Ctf1<tm1Msd> PMID:21803294
- Cxcl14 (C-X-C motif chemokine ligand 14): Cxcl14<tm1Tha>/Cxcl14<tm1Tha> PMID:17724031
- Cyp19a1 (cytochrome P450, family 19, subfamily a, polypeptide 1): Cyp19a1<tm1Esi>/Cyp19a1<tm1Esi> PMID:11070087
- Ddi2 (DNA-damage inducible protein 2): Rsc1a1<tm1Koep>/Rsc1a1<tm1Koep> PMID:15601832
- Dlk1 (delta like non-canonical Notch ligand 1): Dlk1<tm1Hsul>/Dlk1<tm1Hsul> PMID:12101250
- Fen1 (flap structure specific endonuclease 1): Fen1<tm2Klng>/Fen1<tm2Klng> PMID:18559501
- Hrh1 (histamine receptor H1): Hrh1<tm1Wtn>/Hrh1<tm1Wtn> PMID:15331534
- Il11 (interleukin 11): Il11<tm1Moto>/Il11<tm1Moto> PMID:36424386
- Kdm3a (lysine (K)-specific demethylase 3A): Kdm3a<tm1.1Jsak>/Kdm3a<tm1.1Jsak> PMID:19624751
- Ksr1 (kinase suppressor of ras 1): Ksr1<tm1Shaw>/Ksr1<tm1Shaw> PMID:16107706
- Lcn2 (lipocalin 2): Lcn2<tm1Aade>/Lcn2<tm1Aade> PMID:20332347
- Lep (leptin): Lep<ob>/Lep<ob> PMID:1013161; Lep<ob>/Lep<ob> PMID:22958920; Lep<ob>/Lep<ob> PMID:6393185
- Lipe (lipase E, hormone sensitive type): Lipe<tm1Ishi>/Lipe<tm1Ishi> PMID:10639158
- Lztfl1 (leucine zipper transcription factor-like 1): Lztfl1<tm1.3Zpl>/Lztfl1<tm1.3Zpl> PMID:30423168
- Mmp19 (matrix metallopeptidase 19): Mmp19<tm1Amp>/Mmp19<tm1Amp> PMID:15169894
- Ncoa3 (nuclear receptor coactivator 3): Ncoa3<tm1.1Bwo>/Ncoa3<tm1.1Bwo> PMID:20534466
- Ninj2 (ninjurin 2): Ninj2<em1Cqxu>/Ninj2<em1Cqxu> PMID:36504350
- Nmu (neuromedin U): Nmu<tm1Mko>/Nmu<tm1Mko> PMID:15448684
- Pik3c2g (phosphatidylinositol-4-phosphate 3-kinase catalytic subunit type 2 gamma): Pik3c2g<tm1Ehi>/Pik3c2g<tm1Ehi> PMID:26100075
- Pik3ca (phosphatidylinositol-4,5-bisphosphate 3-kinase catalytic subunit alpha): Pik3ca<tm1Bvan>/Pik3ca<+> PMID:16625210
- Plscr1 (phospholipid scramblase 1): Plscr1<tm1Lex>/Plscr1<tm1Lex> PMID:15328404
- Pomc (pro-opiomelanocortin-alpha): Pomc<tm1Low>/Pomc<tm1Low> PMID:12697680
- Pparg (peroxisome proliferator activated receptor gamma): Pparg<tm2Avp>/Pparg<tm2Avp> PMID:15919792
- Prlh (prolactin releasing hormone): Prlh<tm1Taon>/Prlh<tm1Taon> PMID:19033670
- Prox1 (prospero homeobox 1): Prox1<tm1Gco>/Prox1<+> PMID:16170315
- Ptpn11 (protein tyrosine phosphatase, non-receptor type 11): Ptpn11<tm1.1Ics>/Ptpn11<+> PMID:25288766
- Ralgapa1 (Ral GTPase activating protein, alpha subunit 1): Ralgapa1<tm1.1Schen>/Ralgapa1<tm1.1Schen> PMID:30989113
- Serpina12 (serine (or cysteine) peptidase inhibitor, clade A (alpha-1 antiproteinase, antitrypsin), member 12): Serpina12<tm1Jwada>/Serpina12<tm1Jwada> PMID:22837305; Serpina12<tm1Jwada>/Serpina12<+> PMID:22837305
- Slc2a4 (solute carrier family 2 (facilitated glucose transporter), member 4): Slc2a4<tm1Mch>/Slc2a4<+> PMID:9334720
- Sorbs1 (sorbin and SH3 domain containing 1): Sorbs1<tm1Krc>/Sorbs1<tm1Krc> PMID:17351624
- Wdtc1 (WD and tetratricopeptide repeats 1): Wdtc1<Gt(RRF015)Byg>/Wdtc1<+> PMID:17767906
- Zfp251 (zinc finger protein 251): Zfp251<em1Hgseo>/Zfp251<em1Hgseo> PMID:36565788

Further genes annotated to more specific terms (33):
- Aida (axin interactor, dorsalization associated)
- Akr1b7 (aldo-keto reductase family 1, member B7)
- C2cd5 (C2 calcium-dependent domain containing 5)
- Ces1d (carboxylesterase 1D)
- Ces1g (carboxylesterase 1G)
- Cmklr2 (chemerin chemokine-like receptor 2)
- Coprs (coordinator of PRMT5, differentiation stimulator)
- Cyp4x1 (cytochrome P450, family 4, subfamily x, polypeptide 1)
- Ehd2 (EH-domain containing 2)
- Esr1 (estrogen receptor 1 (alpha))
- Fcor (Foxo1 corepressor)
- Ffar4 (free fatty acid receptor 4)
- Fgf21 (fibroblast growth factor 21)
- Fgl1 (fibrinogen-like protein 1)
- Hdc (histidine decarboxylase)
- Lepr (leptin receptor)
- Mc3r (melanocortin 3 receptor)
- Mir485 (microRNA 485)
- Mrap2 (melanocortin 2 receptor accessory protein 2)
- Nos3 (nitric oxide synthase 3, endothelial cell)
- Oma1 (OMA1 zinc metallopeptidase)
- Plscr3 (phospholipid scramblase 3)
- Pnliprp1 (pancreatic lipase related protein 1)
- Pon3 (paraoxonase 3)
- Ppargc1b (peroxisome proliferative activated receptor, gamma, coactivator 1 beta)
- Prdx3 (peroxiredoxin 3)
- Prkag2 (protein kinase, AMP-activated, gamma 2 non-catalytic subunit)
- Saa3 (serum amyloid A 3)
- Serpina3c (serine (or cysteine) peptidase inhibitor, clade A, member 3C)
- Sik2 (salt inducible kinase 2)
- Snap25 (synaptosomal-associated protein 25)
- Tbc1d4 (TBC1 domain family, member 4)
- Wdr13 (WD repeat domain 13)

Identifier: MP:0006094
Synonyms: adipocyte hypertrophy; fat cell hypertrophy
Parent terms: is a abnormal fat cell morphology
Child terms with annotated genes: increased white fat cell size (33); increased brown fat cell size (2)
